Organism: Homo sapiens
Source: Enrichr library Jensen COMPARTMENTS
Set type: proteins located in a subcellular compartment
Resource: http://compartments.jensenlab.org/

Genes (77):
- LAT2 (linker for activation of T cells family member 2)
- KIT (KIT proto-oncogene, receptor tyrosine kinase)
- MS4A2 (membrane spanning 4-domains A2)
- MRC1 (mannose receptor C-type 1)
- HLA-G (major histocompatibility complex, class I, G)
- INPP5D (inositol polyphosphate-5-phosphatase D)
- TLR1 (toll like receptor 1)
- FCER1A (Fc epsilon receptor Ia)
- CMA1 (chymase 1)
- CCR8 (C-C motif chemokine receptor 8)
- ORAI2 (ORAI calcium release-activated calcium modulator 2)
- GSTP1 (glutathione S-transferase pi 1)
- CCL4L1 (C-C motif chemokine ligand 4 like 1)
- LAIR2 (leukocyte associated immunoglobulin like receptor 2)
- ADAM33 (ADAM metallopeptidase domain 33)
- MRGPRX2 (MAS related GPR family member X2)
- C5AR1 (complement C5a receptor 1)
- LYN (LYN proto-oncogene, Src family tyrosine kinase)
- CCL17 (C-C motif chemokine ligand 17)
- CCL7 (C-C motif chemokine ligand 7)
- GRB2 (growth factor receptor bound protein 2)
- NPSR1 (neuropeptide S receptor 1)
- OGA (O-GlcNAcase)
- HNMT (histamine N-methyltransferase)
- CD79B (CD79b molecule)
- PTGDR (prostaglandin D2 receptor)
- CD164 (CD164 molecule)
- CD63 (CD63 molecule)
- CCL3 (C-C motif chemokine ligand 3)
- GPLD1 (glycosylphosphatidylinositol specific phospholipase D1)
- ENPP3 (ectonucleotide pyrophosphatase/phosphodiesterase 3)
- IL4 (interleukin 4)
- HSA-MIR-150-5P
- PHF11 (PHD finger protein 11)
- CCL22 (C-C motif chemokine ligand 22)
- TLR10 (toll like receptor 10)
- IL1R1 (interleukin 1 receptor type 1)
- HNRNPM (heterogeneous nuclear ribonucleoprotein M)
- IL1RN (interleukin 1 receptor antagonist)
- SLC30A5 (solute carrier family 30 member 5)
- TYROBP (transmembrane immune signaling adaptor TYROBP)
- FCER1G (Fc epsilon receptor Ig)
- KITLG (KIT ligand)
- CCL1 (C-C motif chemokine ligand 1)
- TLR5 (toll like receptor 5)
- CLEC11A (C-type lectin domain containing 11A)
- LAIR1 (leukocyte associated immunoglobulin like receptor 1)
- LAMP1 (lysosome associated membrane protein 1)
- PLCG1 (phospholipase C gamma 1)
- TNFRSF9 (TNF receptor superfamily member 9)
- IL33R (interleukin 33 receptor)
- FECH (ferrochelatase)
- FAT1 (FAT atypical cadherin 1)
- CCL20 (C-C motif chemokine ligand 20)
- DPP10 (dipeptidyl peptidase like 10)
- CD207 (CD207 molecule)
- GRAP2 (GRB2 related adaptor protein 2)
- IL33 (interleukin 33)
- PLA2G4A (phospholipase A2 group IVA)
- CLCA1 (chloride channel accessory 1)
- GAB2 (GRB2 associated binding protein 2)
- IL3 (interleukin 3)
- THY1 (Thy-1 cell surface antigen)
- TLR6 (toll like receptor 6)
- PLCG2 (phospholipase C gamma 2)
- FYN (FYN proto-oncogene, Src family tyrosine kinase)
- NDRG1 (N-myc downstream regulated 1)
- SYK (spleen associated tyrosine kinase)
- RBL2 (RB transcriptional corepressor like 2)
- AICDA (activation induced cytidine deaminase)
- LCP2 (lymphocyte cytosolic protein 2)
- FCGR2B (Fc gamma receptor IIb)
- FCER2 (Fc epsilon receptor II)
- CD52 (CD52 molecule)
- CD79A (CD79a molecule)
- TYK2 (tyrosine kinase 2)
- FCGR1A (Fc gamma receptor Ia)

Gene set: Fc-epsilon receptor I complex
